GeneRIF Biological Term Annotations
Organism: Homo sapiens
Source: Harmonizome
Statements describing functions of genes distilled from biomedical publications

## cerebrum
Genes: AQP4, ATN1, DRD2, NANOG, NR2E1, STMN2

## corona
An appendage or series of united appendages on the inner side of the corolla in some flowers (as the daffodil, jonquil, or milkweed). (BRENDA Tissue and Enzyme Source Ontology, BTO_0000288)
Genes: ACE2, OLIG2, TMPRSS2

## antidiuresis
Any process that decreases the amount of urine excreted from the body over a unit of time. (Gene Ontology, GO_0035811)
Genes: AQP2, AVP, AVPR2, CASR

## phytohemagglutinin
Genes: FASLG, SLC30A4, TNFSF10

## photophobia
Excessive sensitivity to light with the sensation of discomfort or pain in the eyes due to exposure to bright light. (Human Phenotype Ontology, HP_0000613)
Genes: GJB2, GJB6, MBTPS2

## mir3651
Genes: MIR186, MIR3651, MIR494, PKHD1

## mir8853p
Genes: MIR885, TP63

## s323
Genes: CD1D, CDC25B, MAPK14, MAPKAPK2

## t1t2
Genes: ERBB2, ESR1, TMEM97

## magna
Genes: S100A8, S100A9

## p2y13
Genes: P2RY12, P2RY13, RHOA

## mule
Genes: CDKN2A, HDAC2, HUWE1, MCL1, MUTYH, RASSF1

## vernal
Genes: CLEC7A, IL17A, TLR4, TLR9, TMSB4X, TNFSF13B

## mdv3100
Genes: AR, CLU

## fch
Genes: APOA5, ARHGAP4, FNBP1, SRGAP1, SRGAP3, TRIP10

## unna
Genes: EPS8L3, HR

## phic31
Genes: NFKB1, SP100, TDP2, VWF

## herp1
Genes: HEY1, HEY2, MYOCD, SRF, SYVN1

## t315i
Genes: ABL1, BCR

## chips
Genes: C5AR1, CD44, CXCL13, MMP12, MYP3, STUB1

## hypertelorism
Interpupillary distance more than 2 SD above the mean (alternatively, the appearance of an increased interpupillary distance or widely spaced eyes). (Human Phenotype Ontology, HP_0000316)
Genes: EFNB1, MID1

## s1006
Genes: S100A6, SOD1

## suggestd
Genes: FCGR3A, FCGR3B

## p12p133q23
Genes: KMT2A, MLLT1, NRXN1

## dysthymia
Genes: CRY2, P2RX7, SLC6A3, SLC6A4

## ph1069q
Genes: APOE, ATP7B

## ph1383p
Genes: FZD4, LRP5

## nucleoredoxin
Genes: NXN, SEC63

## t34
Genes: AKT1, AMPD1, BIRC5, MTHFR, PARD6A

## pp70s6k
Genes: CHI3L1, EIF4EBP1, MTOR, RPS6KB1

